# AP2A2

Organism: Homo sapiens
Source: miEAA, miRTarBase mature

microRNAs (7):
hsa-miR-218-5p, hsa-miR-331-3p, hsa-miR-34a-5p, hsa-miR-744-5p, hsa-miR-877-3p, hsa-miR-92b-3p, hsa-miR-93-5p
